# KCTD3

Organism: Homo sapiens
Source: Harmonizome dataset Pathway Commons Protein-Protein Interactions
Set type: interacting protein
Association: protein-protein associations from low-throughput or high-throughput protein-protein interaction data
Measurement: association by data aggregation

potassium channel tetramerization domain containing 3.  (NCBI Entrez Gene Database, 51133)

Genes (196):
ACACA ACTA1 ACTB ACTBL2 ANXA2 APLP1 ARHGAP32 ARPC5 ARR3 ARRB1 ARRB2 BACH2 BAG6 BTBD1 BTBD2 BTBD9 CACYBP CALD1 CALM1 CFL1 CKS1B CLPB CLTA CLTC COPS2
COPS3 COPS4 COPS5 COPS6 COPS7A COPS7B COPS8 COPS9 CPNE8 CRBN CSN2 CTTN CUL1 CUL2 CUL3 CUL4A CUL4B CUL5 CYLD DCAF1 DCAF11 DCAF4 DCUN1D1 DDA1 DDB2
DGKE DGKG DGKH DGKZ DHRS2 DIABLO DMD DNAH3 DPY30 DTL EEF1A2 EIF3I EIF4B ELOC ERCC8 FAF2 FASN FBXO11 FBXO17 FBXO22 FBXO44 FBXO7 FBXW9 FEM1B FLNA
G3BP1 GPS1 GSN H1-10 H1-2 H2AC13 H2AX H2BC17 H4C6 HDLBP HNRNPA1 HNRNPH1 HNRNPU HSPA1B HSPA5 HSPA7 HSPA8 HSPA9 INA ITCH KCTD10 KIF2C KIF3A KLHL13 KLHL15
KLHL20 KLHL22 KLHL24 KLHL42 KLHL8 KLHL9 KTN1 LIMA1 LRR1 LRRC14 LRRC40 MAP3K1 MMS19 MPRIP MRI1 MYH9 MYL6 MYO1C NAA38 NDUFS1 NEDD8 NOLC1 NOP10 NPLOC4 NPM1
NUCLEOLIN OGDH PIK3C2A PIK3R2 PKM PLA1A POLR1A POLR1C POLR1E POLR1G POLR2E POTEKP PPIA PPM1A PPM1B PRMT5 PTCH2 RBM10 RGS3 ROCK1 RPL22 RPL3 RPL6 RPL7A RPS2
RPS8 S100A9 SAG SCYL2 SF3B2 SH3KBP1 SHKBP1 SKP2 SMC1A SMC3 SNRPD1 SPIN1 SRC STK38 STK38L STXBP1 STXBP5 TAF1 TCAF1 TCOF1 THRAP3 TMOD3 TMPO TOR1AIP2 TTN
TUBA1C TUBA3C TUBA4A TUBB UBA52 UBB UBC UBL4A UCHL3 UFD1 USP13 USP24 VIM WDR77 XRCC5 YES1 YWHAB YWHAG ZRANB2 ZYG11B ZYX

Link: http://www.ncbi.nlm.nih.gov/gene/51133
